GO0006646 phosphatidylethanolamine biosynthetic process
Homo sapiens, miEAA, miRWalk GO mature

microRNAs (18):
hsa-miR-26a-5p, hsa-miR-1-3p, hsa-miR-92a-3p, hsa-miR-769-5p, hsa-miR-17-5p, hsa-let-7b-5p, hsa-miR-183-5p, hsa-miR-378a-5p, hsa-miR-124-3p, hsa-miR-30a-5p, hsa-miR-335-5p, hsa-miR-30d-5p, hsa-miR-16-5p, hsa-miR-23b-3p, hsa-miR-15b-5p, hsa-miR-142-3p, hsa-miR-21-5p, hsa-miR-132-3p
